# membrane docking

Organism: Bos taurus
Source: Gene Ontology annotations
Aspect: biological process
Evidence codes: IBA biological aspect of ancestor; ISS sequence or structural similarity

The initial attachment of a membrane or protein to a target membrane. Docking requires only that the proteins come close enough to interact and adhere.

Genes annotated directly (1):
- CHP1 (calcineurin like EF-hand protein 1): involved in, ISS; IBA

Further genes annotated to more specific terms (9):
ATG14, MSN, PDZD8, PEX26, SNAP29, SNX3, STX17, VAMP8, VMP1

Identifier: GO:0022406
Parent terms: is a cellular process
Child terms with annotated genes: membrane to membrane docking (1); protein to membrane docking (2); organelle localization by membrane tethering (6)
